Organism: Homo sapiens
Source: miEAA, miRWalk GO mature

microRNAs (19):
- hsa-miR-192-5p
- hsa-miR-148b-3p
- hsa-miR-155-5p
- hsa-miR-545-3p
- hsa-miR-20b-5p
- hsa-miR-124-3p
- hsa-miR-26b-5p
- hsa-miR-130b-3p
- hsa-miR-205-5p
- hsa-miR-7-5p
- hsa-miR-338-5p
- hsa-miR-27b-3p
- hsa-miR-9-5p
- hsa-miR-215-5p
- hsa-miR-138-5p
- hsa-miR-335-5p
- hsa-miR-30b-5p
- hsa-miR-130a-3p
- hsa-miR-1-3p

microRNA set: GO0042953 lipoprotein transport
